Organism: Saccharomyces cerevisiae
Source: YeastEnrichr library GO Biological Process 2018
Set type: genes annotated to a Gene Ontology biological process

Genes (16):
- CFT1 (cleavage/polyadenylation factor CFT1)
- CFT2 (cleavage polyadenylation factor subunit CFT2)
- CLP1 (cleavage polyadenylation factor subunit CLP1)
- FIP1 (cleavage polyadenylation factor subunit FIP1)
- HRP1 (Hrp1p)
- IPA1 (putative polyadenylation protein)
- MPE1 (cleavage polyadenylation factor subunit MPE1)
- PCF11 (Pcf11p)
- PFS2 (cleavage polyadenylation factor subunit PFS2)
- PTA1 (RNA-processing protein PTA1)
- PTI1 (cleavage polyadenylation factor subunit PTI1)
- RNA14 (cleavage polyadenylation factor subunit RNA14)
- RNA15 (Rna15p)
- SSU72 (RNA polymerase II subunit A C-terminal domain phosphatase)
- YSH1 (cleavage polyadenylation factor subunit YSH1)
- YTH1 (cleavage polyadenylation factor RNA-binding subunit YTH1)

Set: pre-mRNA cleavage required for polyadenylation (GO:0098789)
